Organism: Schizosaccharomyces pombe
Source: PomBase single-locus phenotype annotations (part 1 of 3)

Genes whose perturbation gives this phenotype (1108):
- ymc1: ymc1delta (deletion, cell growth assay) PMID:37787768
- imt3: imt3delta (deletion, cell growth assay) PMID:37787768
- atp20: atp20delta (deletion, cell growth assay) PMID:37787768
- SPOM_SPBC685.03: SPBC685.03delta (deletion, cell growth assay) PMID:37787768
- dcw1: dcw1delta (deletion, cell growth assay) PMID:37787768
- rpl2002: rpl2002delta (deletion, cell growth assay) PMID:37787768
- rad57: rad57delta (deletion, cell growth assay) PMID:37787768
- dcr2: dcr2delta (deletion, cell growth assay) PMID:37787768
- cpn1: cpn1delta (deletion, cell growth assay) PMID:37787768
- mrm1: mrm1delta (deletion, cell growth assay) PMID:37787768
- hpz2: hpz2delta (deletion, cell growth assay) PMID:37787768
- mac1: mac1delta (deletion, cell growth assay) PMID:37787768
- gpa2: gpa2delta (deletion, cell growth assay) PMID:37787768
- coa1: coa1delta (deletion, cell growth assay) PMID:37787768
- cfr1: cfr1delta (deletion, cell growth assay) PMID:27974503
- hpm1: hpm1delta (deletion, cell growth assay) PMID:37787768
- ntu2 (membrane-tethered transcription factor): ntu2delta (deletion, cell growth assay) PMID:37787768
- pet127: pet127delta (deletion, cell growth assay) PMID:37787768
- nup60: nup60delta (deletion, cell growth assay) PMID:37787768
- mmb1: mmb1delta (deletion, cell growth assay) PMID:37787768
- new20: new20delta (deletion, cell growth assay) PMID:37787768
- sap14: sap14delta (deletion, cell growth assay) PMID:37787768
- akr1: akr1delta (deletion, cell growth assay) PMID:37787768
- ast1: ast1delta (deletion, cell growth assay) PMID:37787768
- gsk31: gsk31delta (deletion, cell growth assay) PMID:37787768
- thc1: thc1delta (deletion, cell growth assay) PMID:37787768
- mta1: mta1delta (deletion, cell growth assay) PMID:37787768
- ntu1 (regulatory protein ntu1): ntu1delta (deletion, cell growth assay) PMID:37787768
- ppk26 (PAN complex subunit Ppk26): pan302delta (deletion, cell growth assay) PMID:37787768
- chz1: chz1delta (deletion, cell growth assay) PMID:37787768
- rho2: rho2delta (deletion, cell growth assay) PMID:37787768
- rpl1701: rpl1701delta (deletion, cell growth assay) PMID:37787768
- ssu72: ssu72delta (deletion, cell growth assay) PMID:37787768
- cuf1: cuf1delta (deletion, cell growth assay) PMID:37787768
- not3: not3delta (deletion, cell growth assay) PMID:37787768
- dsc2: dsc2delta (deletion, cell growth assay) PMID:37787768
- nud3: nud3delta (deletion, cell growth assay) PMID:37787768
- SPOM_SPAC6C3.03C: SPAC6C3.03cdelta (deletion, cell growth assay) PMID:37787768
- dld2: dld2delta (deletion, cell growth assay) PMID:37787768
- ime4: ime4delta (deletion, cell growth assay) PMID:37787768
- nde1 (NADH dehydrogenase): nde1delta (deletion, cell growth assay) PMID:37787768
- SPOM_SPBC24C6.09C: SPBC24C6.09cdelta (deletion, cell growth assay) PMID:37787768
- SPOM_SPCC338.18: SPCC338.18delta (deletion, cell growth assay) PMID:37787768
- fap2: fap2delta (deletion, cell growth assay) PMID:37787768
- gep3: gep3delta (deletion, cell growth assay) PMID:37787768
- sod2 (manganese superoxide dismutase): sod2delta (deletion, cell growth assay) PMID:37787768
- elp1: elp1delta (deletion, cell viability assay) PMID:34984977
- SPOM_SPBPB2B2.07C (uncharacterized protein): SPBPB2B2.07cdelta (deletion, cell growth assay) PMID:37787768
- SPOM_SPAC1002.20: SPAC1002.20delta (deletion, cell growth assay) PMID:37787768
- aat1: aat1delta (deletion, cell growth assay) PMID:37787768
- swc3: swc3delta (deletion, cell growth assay) PMID:37787768
- utp16: utp16delta (deletion, cell growth assay) PMID:37787768
- mlg1: mlg1delta (deletion, cell growth assay) PMID:37787768
- nts1: nts1delta (deletion, cell growth assay) PMID:37787768
- rps801: rps801delta (deletion, cell growth assay) PMID:37787768
- sgo2: sgo2delta (deletion, cell growth assay) PMID:37787768
- arb1: arb1delta (deletion, cell growth assay) PMID:37787768
- ogm4: ogm4delta (deletion, cell growth assay) PMID:37787768
- SPOM_SPAC11D3.06: SPAC11D3.06delta (deletion, cell growth assay) PMID:37787768
- cgi121: cgi121delta (deletion, cell growth assay) PMID:37787768
- gpa1: gpa1delta (deletion, cell growth assay) PMID:37787768
- ltc1: ltc1delta (deletion, cell growth assay) PMID:37787768
- sec63: sec63delta (deletion, cell growth assay) PMID:37787768
- SPOM_SPAC8E11.06: SPAC8E11.06delta (deletion, cell growth assay) PMID:37787768
- rad16: rad16delta (deletion, cell growth assay) PMID:37787768
- tcg1: tcg1delta (deletion, cell growth assay) PMID:37787768
- his4: his4delta (deletion, cell growth assay) PMID:37787768
- SPOM_SPBC17A3.05C: SPBC17A3.05cdelta (deletion, cell growth assay) PMID:37787768
- fim1: fim1delta (deletion, cell growth assay) PMID:37787768
- cao1: cao1delta (deletion, cell growth assay) PMID:37787768
- oms1: oms1delta (deletion, cell growth assay) PMID:37787768
- mug103: mug103delta (deletion, cell growth assay) PMID:37787768
- glc8: glc8delta (deletion, cell growth assay) PMID:37787768
- SPOM_SPCC320.03: rgt1delta (deletion, cell growth assay) PMID:37787768
- mak3 (phosphorelay sensor kinase Mak3): mak3delta (deletion, cell growth assay) PMID:37787768
- nrd1: nrd1delta (deletion, cell growth assay) PMID:37787768
- pkl1: pkl1delta (deletion, cell growth assay) PMID:37787768
- hos2: hos2delta (deletion, cell growth assay) PMID:37787768
- SPOM_SPAC11D3.17: SPAC11D3.17delta (deletion, cell growth assay) PMID:37787768
- fft3: fft3delta (deletion, cell growth assay) PMID:37787768
- gpd1: gpd1delta (deletion, cell growth assay) PMID:37787768
- gst4: gst4delta (deletion, cell growth assay) PMID:37787768
- SPOM_SPCC1672.11C: SPCC1672.11cdelta (deletion, cell growth assay) PMID:37787768
- abc4 (vacuolar phytochelatin and glutathione S-conjugate ABC family transmembrane transporter Abc4): abc4delta (deletion, cell growth assay) PMID:37787768
- SPOM_SPBC16G5.06: SPBC16G5.06delta (deletion, cell growth assay) PMID:37787768
- sbh1 (translocon beta subunit Sbh1): sbh1delta (deletion, cell growth assay) PMID:37787768
- SPOM_SPBC16A3.17C: SPBC16A3.17cdelta (deletion, cell growth assay) PMID:37787768
- utr4: utr4delta (deletion, cell growth assay) PMID:37787768
- but1: but1delta (deletion, cell growth assay) PMID:37787768
- sur2: sur2delta (deletion, cell growth assay) PMID:37787768
- mis20: mis20delta (deletion, cell growth assay) PMID:37787768
- rpt6: rpt6delta (deletion, cell growth assay) PMID:37787768
- vps32: vps32delta (deletion, cell growth assay) PMID:29856841
- tom70: tom70delta (deletion, cell growth assay) PMID:37787768
- fur4: fur4delta (deletion, cell growth assay) PMID:37787768
- sck1: sck1delta (deletion, cell growth assay) PMID:37787768
- neo1: neo1delta (deletion, cell growth assay) PMID:37787768
- azr1: azr1delta (deletion, cell growth assay) PMID:37787768
- SPOM_SPAC644.13C: yip4delta (deletion, cell growth assay) PMID:37787768
- apl6: apl6delta (deletion, cell growth assay) PMID:37787768
- ogm1: ogm1delta (deletion, cell growth assay) PMID:37787768
- ulp2: ulp2delta (deletion, cell growth assay) PMID:37787768
- moa1: moa1delta (deletion, cell growth assay) PMID:37787768
- pan2: pan2delta (deletion, cell growth assay) PMID:37787768
- mlh1: mlh1delta (deletion, cell growth assay) PMID:37787768
- SPOM_SPCC297.06C (uncharacterized protein): SPCC297.06cdelta (deletion, cell growth assay) PMID:37787768
- nro1: nro1delta (deletion, cell growth assay) PMID:37787768
- spe1: spe1delta (deletion, cell growth assay) PMID:37787768
- ubp16: ubp16delta (deletion, cell growth assay) PMID:37787768
- lac1: lac1delta (deletion, cell growth assay) PMID:37787768
- rev1: rev1delta (deletion, cell growth assay) PMID:37787768
- sdh1: sdh1delta (deletion, cell growth assay) PMID:37787768
- fmd3: fmd3delta (deletion, cell growth assay) PMID:37787768
- ess1: ess1delta (deletion, cell growth assay) PMID:37787768
- slm9: slm9delta (deletion, cell growth assay) PMID:37787768
- brl1: brl1delta (deletion, cell growth assay) PMID:37787768
- rcf1: rcf1delta (deletion, cell growth assay) PMID:37787768
- pac3: pac3delta (deletion, cell growth assay) PMID:37787768
- SPOM_SPAC922.09: SPAC922.09delta (deletion, cell growth assay) PMID:37787768
- dpe2: dpe2delta (deletion, cell growth assay) PMID:37787768
- SPOM_SPBC21.03C: SPBC21.03cdelta (deletion, cell growth assay) PMID:37787768
- gpx1: gpx1delta (deletion, cell growth assay) PMID:37787768
- fta6: fta6delta (deletion, cell growth assay) PMID:37787768
- SPOM_SPBC354.04: SPBC354.04delta (deletion, cell growth assay) PMID:37787768
- pdp1: pdp1delta (deletion, cell growth assay) PMID:37787768
- hsp3102: hsp3102delta (deletion, cell growth assay) PMID:37787768
- vts1: vts1delta (deletion, cell growth assay) PMID:37787768
- pof3: pof3delta (deletion, cell growth assay) PMID:37787768
- ilv1: ilv1delta (deletion, cell growth assay) PMID:37787768
- mug126: mug126delta (deletion, cell growth assay) PMID:37787768
- ndk1: ndk1delta (deletion, cell growth assay) PMID:37787768
- SPOM_SPAPJ695.01C: SPAPJ695.01cdelta (deletion, cell growth assay) PMID:37787768
- SPOM_SPBC21C3.06: SPBC21C3.06delta (deletion, cell growth assay) PMID:37787768
- rpn10: rpn10delta (deletion, cell growth assay) PMID:37787768
- mpr1: mpr1delta (deletion, cell growth assay) PMID:37787768
- ght6: ght6delta (deletion, cell growth assay) PMID:37787768
- pab2: pab2delta (deletion, cell growth assay) PMID:37787768
- wdr44: wdr44delta (deletion, cell growth assay) PMID:37787768
- his5: his5delta (deletion, cell growth assay) PMID:37787768
- gcs2: gcs2delta (deletion, cell growth assay) PMID:37787768
- rrf1: rrf1delta (deletion, cell growth assay) PMID:37787768
- qcr9: qcr9delta (deletion, cell growth assay) PMID:37787768
- ilv5: ilv5delta (deletion, cell growth assay) PMID:37787768
- nhe1: sod2-16 (unknown, Not assayed or wild type, cell growth assay) PMID:1314171; nhe1+ (wild_type, Overexpression, cell growth assay) PMID:10850973; sod2-1 (unknown, Not assayed or wild type, cell growth assay) PMID:1314171
- mug33: mug33delta (deletion, cell growth assay) PMID:37787768
- mbx1: mbx1delta (deletion, cell growth assay) PMID:37787768
- rpl803: rpl803delta (deletion, cell growth assay) PMID:37787768
- wtf21: wtf21delta (deletion, cell growth assay) PMID:37787768
- SPOM_SPCC330.07C: SPCC330.07cdelta (deletion, cell growth assay) PMID:37787768
- SPOM_SPAC1F12.04C: SPAC1F12.04cdelta (deletion, cell growth assay) PMID:37787768
- pef1: pef1delta (deletion, cell viability assay) PMID:34984977
- SPOM_SPAC513.04: SPAC513.04delta (deletion, cell growth assay) PMID:37787768
- spo13 (protein Spo13): spo13delta (deletion, cell growth assay) PMID:37787768
- rik1 (CLRC ubiquitin ligase complex WD repeat protein Rik1): rik1delta (deletion, cell growth assay) PMID:37787768
- wpl1: wpl1delta (deletion, cell growth assay) PMID:37787768
- pby1: pby1delta (deletion, cell growth assay) PMID:37787768
- alb1: alb1delta (deletion, cell growth assay) PMID:37787768
- trp1322: trp1322delta (deletion, cell growth assay) PMID:37787768
- pfl3: pfl3delta (deletion, cell growth assay) PMID:37787768
- atg43: atg43delta (deletion, cell growth assay) PMID:37787768
- mrh5: mrh5delta (deletion, cell growth assay) PMID:37787768
- SPOM_SPBC23G7.14 (uncharacterized protein): SPBC23G7.14delta (deletion, cell growth assay) PMID:37787768
- alg6 (glucosyltransferase Alg6): alg6delta (deletion, cell growth assay) PMID:37787768
- phb1: phb1delta (deletion, cell growth assay) PMID:37787768
- min8: min8delta (deletion, cell growth assay) PMID:37787768
- gpd3: gpd3delta (deletion, cell growth assay) PMID:37787768
- txl1: txl1delta (deletion, cell growth assay) PMID:37787768
- dlc1: dlc1delta (deletion, cell growth assay) PMID:37787768
- med13: med13delta (deletion, cell growth assay) PMID:37787768
- rpl302: rpl302delta (deletion, cell growth assay) PMID:37787768
- mms1: mms1delta (deletion, cell growth assay) PMID:37787768
- mic10: mic10delta (deletion, cell growth assay) PMID:37787768
- cox6: cox6delta (deletion, cell growth assay) PMID:37787768
- rps502: rps502delta (deletion, cell growth assay) PMID:37787768
- rad2 (FEN-1 endonuclease Rad2): rad2delta (deletion, cell growth assay) PMID:37787768
- pmk1: pmk1delta (deletion, cell growth assay) PMID:37787768
- SPOM_SPCC63.06: wdr89delta (deletion, cell growth assay) PMID:37787768
- syt22: syt22delta (deletion, cell growth assay) PMID:37787768
- rcf2: rcf2delta (deletion, cell growth assay) PMID:37787768
- rga4: rga4delta (deletion, cell growth assay) PMID:37787768
- ppk27: ppk27delta (deletion, cell growth assay) PMID:37787768
- SPOM_SPBP4H10.16C: SPBP4H10.16cdelta (deletion, cell growth assay) PMID:37787768
- pdh1: pdh1delta (deletion, cell growth assay) PMID:37787768
- adg3: adg3delta (deletion, cell growth assay) PMID:37787768
- vsb1: vsb1delta (deletion, cell growth assay) PMID:37787768
- SPOM_SPBC365.16: SPBC365.16delta (deletion, cell growth assay) PMID:37787768
- vps45: vps45delta (deletion, cell growth assay) PMID:37787768
- mam4: mam4delta (deletion, cell growth assay) PMID:37787768
- dop1: dop1delta (deletion, cell growth assay) PMID:37787768
- swd22: swd22delta (deletion, cell growth assay) PMID:37787768
- mid1: mid1delta (deletion, cell growth assay) PMID:37787768
- isp6: isp6delta (deletion, cell growth assay) PMID:37787768
- cch1: cch1delta (deletion, cell growth assay) PMID:37787768
- lsb5: lsb5delta (deletion, cell growth assay) PMID:37787768
- tea5: tea5delta (deletion, cell growth assay) PMID:37787768
- git3: git3delta (deletion, cell growth assay) PMID:37787768
- tco1: tco1delta (deletion, cell growth assay) PMID:37787768
- rps23: rps23delta (deletion, cell growth assay) PMID:37787768
- fil1: fil1delta (deletion, cell growth assay) PMID:37787768
- hst2: hst2delta (deletion, cell growth assay) PMID:37787768
- pho8: pho8delta (deletion, cell growth assay) PMID:37787768
- dph7: dph7delta (deletion, cell growth assay) PMID:37787768
- spp27 (RNA polymerase I upstream activation factor complex subunit Spp27): spp27delta (deletion, cell growth assay) PMID:37787768
- dus4: dus4delta (deletion, cell growth assay) PMID:37787768
- SPOM_SPBC577.03C: nat9delta (deletion, cell growth assay) PMID:37787768
- sre2: sre2delta (deletion, cell growth assay) PMID:37787768
- git5: git5delta (deletion, cell growth assay) PMID:37787768
- rem1: rem1delta (deletion, cell growth assay) PMID:37787768
- prm1: prm1delta (deletion, cell growth assay) PMID:37787768
- ngg1: ngg1delta (deletion, cell growth assay) PMID:37787768
- SPOM_SPBC56F2.05C: SPBC56F2.05cdelta (deletion, cell growth assay) PMID:37787768
- gsk3: gsk3delta (deletion, cell growth assay) PMID:37787768
- ppb1: ppb1delta (deletion, cell growth assay) PMID:37787768
- pom34: pom34delta (deletion, cell growth assay) PMID:37787768
- sea3: sea3delta (deletion, cell growth assay) PMID:37787768
- cox18: cox18delta (deletion, cell growth assay) PMID:37787768
- dph3 (diphthamide biosynthesis protein Dph3): dph3delta (deletion, cell growth assay) PMID:37787768
- hhp1: hhp1delta (deletion, cell growth assay) PMID:37787768
- SPOM_SPAC1F7.11C (transcription factor): SPAC1F7.11cdelta (deletion, cell growth assay) PMID:37787768
- med20: med20delta (deletion, cell growth assay) PMID:37787768
- mrpl1: mrpl1delta (deletion, cell viability assay) PMID:34984977
- rbd2: rbd2delta (deletion, cell growth assay) PMID:37787768
- SPOM_SPBC28E12.02: SPBC28E12.02delta (deletion, cell growth assay) PMID:37787768
- SPOM_SPCC126.12 (NGG1 interacting factor 3 family protein): SPCC126.12delta (deletion, cell growth assay) PMID:37787768
- gsf2: gsf2delta (deletion, cell growth assay) PMID:37787768
- SPOM_SPAC4G9.19: SPAC4G9.19delta (deletion, cell growth assay) PMID:37787768
- rps602: rps602delta (deletion, cell growth assay) PMID:37787768
- SPOM_SPBC23G7.10C: SPBC23G7.10cdelta (deletion, cell growth assay) PMID:37787768
- elp2: elp2delta (deletion, cell growth assay) PMID:37787768
- mim1: mim1delta (deletion, cell growth assay) PMID:37787768
- cmc4: cmc4delta (deletion, cell growth assay) PMID:37787768
- fyv4: fyv4delta (deletion, cell growth assay) PMID:37787768
- tol1: tol1+ (wild_type, Overexpression, cell growth assay) PMID:10850973
- mca1: mca1delta (deletion, cell growth assay) PMID:37787768
- ysp2: ysp2delta (deletion, cell growth assay) PMID:37787768
- SPOM_SPBC1921.04C: SPBC1921.04cdelta (deletion, cell growth assay) PMID:37787768
- par2: par2delta (deletion, cell growth assay) PMID:37787768
- hry1: hry1delta (deletion, cell growth assay) PMID:37787768
- SPOM_SPAP27G11.12: hid3delta (deletion, cell growth assay) PMID:37787768
- mod5: mod5delta (deletion, cell growth assay) PMID:37787768
- gcn3: gcn3delta (deletion, cell growth assay) PMID:37787768
- pyp2: pyp2delta (deletion, cell growth assay) PMID:37787768
- mtl16: mtl16delta (deletion, cell growth assay) PMID:37787768
- fau1: fau1delta (deletion, cell growth assay) PMID:37787768
- pfd2 (prefoldin subunit 2): pfd2delta (deletion, cell growth assay) PMID:37787768
- ubp8: ubp8delta (deletion, cell growth assay) PMID:37787768
- mrpl39: mrpl39delta (deletion, cell growth assay) PMID:37787768
- str3: str3delta (deletion, cell growth assay) PMID:37787768
- rsn1: rsn1delta (deletion, cell growth assay) PMID:37787768
- gms1: gms1delta (deletion, cell growth assay) PMID:37787768
- sor1: sor1delta (deletion, cell growth assay) PMID:37787768
- rec14: rec14delta (deletion, cell growth assay) PMID:37787768
- SPOM_SPAC29B12.14C: SPAC29B12.14cdelta (deletion, cell growth assay) PMID:37787768
- imp2 (F-BAR domain protein Imp2): imp2delta (deletion, cell growth assay) PMID:37787768
- new4: new4delta (deletion, cell growth assay) PMID:37787768
- gld1: gld1delta (deletion, cell growth assay) PMID:37787768
- pnu1 (endodeoxyribonuclease Pnu1): pnu1delta (deletion, cell growth assay) PMID:37787768
- pof5: pof5delta (deletion, cell growth assay) PMID:37787768
- mud1: mud1delta (deletion, cell growth assay) PMID:37787768
- res2 (MBF transcription factor complex subunit Res2): res2delta (deletion, cell growth assay) PMID:37787768
- naa35: naa35delta (deletion, cell growth assay) PMID:37787768
- svf2: svf2delta (deletion, cell growth assay) PMID:37787768
- git1: git1delta (deletion, cell growth assay) PMID:37787768
- pex32: pex32delta (deletion, cell growth assay) PMID:37787768
- SPOM_SPBC800.12C: SPBC800.12cdelta (deletion, cell growth assay) PMID:37787768
- SPOM_SPAC25B8.09: SPAC25B8.09delta (deletion, cell growth assay) PMID:37787768
- lem2: lem2delta (deletion, cell growth assay) PMID:37787768
- did4: did4delta (deletion, cell growth assay) PMID:29856841
- cox17: cox17delta (deletion, cell growth assay) PMID:37787768
- rap1: rap1delta (deletion, cell growth assay) PMID:37787768
- gfh1: gfh1delta (deletion, cell growth assay) PMID:37787768
- alg10: alg10delta (deletion, cell growth assay) PMID:37787768
- SPOM_SPCC191.01: SPCC191.01delta (deletion, cell growth assay) PMID:37787768
- acl2: acl2delta (deletion, cell growth assay) PMID:37787768
- SPOM_SPBC660.17C: SPBC660.17cdelta (deletion, cell growth assay) PMID:37787768
- SPOM_SPCC18.10: SPCC18.10delta (deletion, cell growth assay) PMID:37787768
- hsp9: hsp9delta (deletion, cell growth assay) PMID:37787768
- rpl3702: rpl3702delta (deletion, cell growth assay) PMID:37787768
- swi3: swi3delta (deletion, cell growth assay) PMID:37787768
- ser1: ser1delta (deletion, cell growth assay) PMID:37787768
- snt1: snt1delta (deletion, cell growth assay) PMID:37787768
- rps1102: rps1102delta (deletion, cell growth assay) PMID:37787768
- SPOM_SPAC29A4.02C: SPAC29A4.02cdelta (deletion, cell growth assay) PMID:37787768
- tps2: tps2delta (deletion, cell growth assay) PMID:37787768
- img2: img2delta (deletion, cell growth assay) PMID:37787768
- ncs1: ncs1delta (deletion, cell growth assay) PMID:37787768
- knk1: knk1delta (deletion, cell growth assay) PMID:37787768
- dph2: dph2delta (deletion, cell growth assay) PMID:37787768
- gas2: gas2delta (deletion, cell growth assay) PMID:37787768
- rhp1602: rhp1602delta (deletion, cell growth assay) PMID:37787768
- SPOM_SPAC57A10.07: SPAC57A10.07delta (deletion, cell growth assay) PMID:37787768
- pho1: pho1delta (deletion, cell growth assay) PMID:37787768
- SPOM_SPBC21H7.03C: SPBC21H7.03cdelta (deletion, cell growth assay) PMID:37787768
- yps1: yps1delta (deletion, cell growth assay) PMID:37787768
- ght3: ght3delta (deletion, cell growth assay) PMID:37787768
- trm9: trm9delta (deletion, cell growth assay) PMID:37787768
- SPOM_SPBP35G2.17: SPBP35G2.17delta (deletion, cell growth assay) PMID:37787768
- brc1: brc1delta (deletion, cell growth assay) PMID:37787768
- mug153: mug153delta (deletion, cell growth assay) PMID:37787768
- hut1: hut1delta (deletion, cell growth assay) PMID:37787768
- vrp1: vrp1delta (deletion, cell growth assay) PMID:37787768
- SPOM_SPBC1E8.02: SPBC1E8.02delta (deletion, cell growth assay) PMID:37787768
- atx1: atx1delta (deletion, cell growth assay) PMID:37787768
- mtg1: mtg1delta (deletion, cell growth assay) PMID:37787768
- SPOM_SPBC405.02C: SPBC405.02cdelta (deletion, cell growth assay) PMID:37787768
- nap2: nap2delta (deletion, cell growth assay) PMID:37787768
- pck2: pck2delta (deletion, cell growth assay) PMID:37787768
- pam17 (TIM23 translocase complex-associated motor subunit Pam17): pam17delta (deletion, cell growth assay) PMID:37787768
- ppr2: ppr2delta (deletion, cell growth assay) PMID:37787768
- rmt1: rmt1delta (deletion, cell growth assay) PMID:37787768
- rga5: rga5delta (deletion, cell growth assay) PMID:37787768
- SPOM_SPAC29E6.09: SPAC29E6.09delta (deletion, cell growth assay) PMID:37787768
- SPOM_SPAC3C7.04 (transcription factor): SPAC3C7.04delta (deletion, cell growth assay) PMID:37787768
- mni1: mni1delta (deletion, cell growth assay) PMID:37787768
- mug20: mug20delta (deletion, cell growth assay) PMID:37787768
- mug165 (protein mug165): mug165delta (deletion, cell growth assay) PMID:37787768
- nep1: nep1delta (deletion, cell growth assay) PMID:37787768
- vps20: vps20delta (deletion, cell growth assay) PMID:29856841
- aps1: aps1delta (deletion, cell growth assay) PMID:37787768
- tac1: tac1delta (deletion, cell growth assay) PMID:37787768
- caf5: caf5delta (deletion, cell growth assay) PMID:37787768
- csr102: csr102delta (deletion, cell growth assay) PMID:37787768
- aif1: aif1delta (deletion, cell growth assay) PMID:37787768
- cox24: cox24delta (deletion, cell growth assay) PMID:37787768
- pka1: pka1delta (deletion, cell growth assay) PMID:37787768
- SPOM_SPAPB8E5.08: SPAPB8E5.08delta (deletion, cell growth assay) PMID:37787768
- pvg3: pvg3delta (deletion, cell growth assay) PMID:37787768
- pmp3: pmp3delta (deletion, cell growth assay) PMID:37787768
- bag102: bag102delta (deletion, cell growth assay) PMID:37787768
- SPOM_SPAC26H5.09C: SPAC26H5.09cdelta (deletion, cell growth assay) PMID:37787768
- fin1: fin1delta (deletion, cell growth assay) PMID:37787768
- SPOM_SPAC4H3.04C: SPAC4H3.04cdelta (deletion, cell growth assay) PMID:37787768
- rei1: rei1delta (deletion, cell growth assay) PMID:37787768
- pmc3: pmc3delta (deletion, cell growth assay) PMID:37787768
- apl5: apl5delta (deletion, cell growth assay) PMID:37787768
- ctr4: ctr4delta (deletion, cell growth assay) PMID:37787768
- ask1 (DASH complex subunit Ask1): ask1delta (deletion, cell growth assay) PMID:37787768
- rbd4: rbd4delta (deletion, cell growth assay) PMID:37787768
- SPOM_SPAC869.03C: SPAC869.03cdelta (deletion, cell growth assay) PMID:37787768
- aut12: mon1delta (deletion, cell growth assay) PMID:37787768
- SPOM_SPBC1271.07C: SPBC1271.07cdelta (deletion, cell growth assay) PMID:37787768
- SPOM_SPBC2A9.03: SPBC2A9.03delta (deletion, cell growth assay) PMID:37787768
- tam12: tam12delta (deletion, cell growth assay) PMID:37787768
- rpp103: rpp103delta (deletion, cell growth assay) PMID:37787768
- pls1: pls1delta (deletion, cell growth assay) PMID:37787768
- SPOM_SPCC663.18: SPCC663.18delta (deletion, cell growth assay) PMID:37787768
- hfl1: hfl1delta (deletion, cell growth assay) PMID:37787768
- hob1: hob1delta (deletion, cell growth assay) PMID:37787768
- ctl1: ctl1delta (deletion, cell growth assay) PMID:37787768
- spn3: spn3delta (deletion, cell growth assay) PMID:37787768
- cho1: cho1delta (deletion, cell growth assay) PMID:37787768
- rtt106: rtt106delta (deletion, cell growth assay) PMID:37787768
- fft2 (protein Fft2): fft2delta (deletion, cell growth assay) PMID:37787768
- cbh1: cbh1delta (deletion, cell growth assay) PMID:37787768
- hip3 (histone chaperone Hip3): hip3delta (deletion, cell growth assay) PMID:37787768
- eta2: eta2delta (deletion, cell growth assay) PMID:37787768; eta2delta1759-2859 (partial_nucleotide_deletion, cell growth assay) PMID:34984977
- SPOM_SPBC32F12.07C: SPBC32F12.07cdelta (deletion, cell growth assay) PMID:37787768
- SPOM_SPAC922.06: SPAC922.06delta (deletion, cell growth assay) PMID:37787768
- acp2: acp2delta (deletion, cell growth assay) PMID:37787768
- rps403: rps403delta (deletion, cell growth assay) PMID:37787768
- SPOM_SPAC977.05C: SPAC977.05cdelta (deletion, cell growth assay) PMID:37787768
- ape4: ape4delta (deletion, cell growth assay) PMID:37787768
- SPOM_SPBC19C2.10: SPBC19C2.10delta (deletion, cell growth assay) PMID:37787768
- sub1: sub1delta (deletion, cell growth assay) PMID:37787768
- SPOM_SPBC4B4.12C: SPBC4B4.12cdelta (deletion, cell growth assay) PMID:37787768
- rps002: rps002delta (deletion, cell growth assay) PMID:37787768
- mub1: mub1delta (deletion, cell growth assay) PMID:37787768
- SPOM_SPAC23H3.11C: max1delta (deletion, cell growth assay) PMID:37787768
- rpl2802: rpl2802delta (deletion, cell growth assay) PMID:37787768
- sdh8: sdh8delta (deletion, cell growth assay) PMID:37787768
- nmd5: nmd5delta (deletion, cell growth assay) PMID:37787768
- hmo1: hmo1delta (deletion, cell growth assay) PMID:37787768
- cfh4: cfh4delta (deletion, cell growth assay) PMID:37787768

Phenotype: resistance to lithium
An increased chemical resistance phenotype observed in the vegetative growth phase of the life cycle in which cells grow in the presence of a higher concentration of lithium ions than normal.
Identifier: FYPO:0001583
Synonyms: resistance to lithium during vegetative growth; resistance to lithium ion; resistance to lithium ions; resistant to lithium
Parent terms: is a increased resistance to chemical during vegetative growth
